# hercynylcysteine sulfoxide lyase activity (ergothioneine-forming)

Organism: Candida dubliniensis CD36
Source: Gene Ontology annotations
Aspect: molecular function
Evidence codes: IEA electronic annotation

Catalysis of the reaction: hercynylcysteine sulfoxide + 2H+ = ergothioneine + pyruvate + ammonium.

Genes annotated directly (1):
- CD36_02770 (uncharacterized protein): enables, IEA

Identifier: GO:1990411
Parent terms: is a carbon-sulfur lyase activity
